# central nervous system neuron differentiation (GO:0021953)

Organism: Danio rerio
Source: FishEnrichr library GO Biological Process 2018
Set type: genes annotated to a Gene Ontology biological process

Genes (51):
- gli2a (GLI family zinc finger 2a)
- fzd8a (frizzled class receptor 8a)
- htr1ab (5-hydroxytryptamine receptor 1A b)
- LOC103911606
- nkx2
- wnt8b (wingless-type MMTV integration site family, member 8b)
- isl1a (ISL LIM homeobox 1a)
- tal2 (T-cell acute lymphocytic leukemia 2)
- notch1b (notch receptor 1b)
- ewsr1a (EWS RNA binding protein 1a)
- lef1 (lymphoid enhancer binding factor 1)
- cdk5 (cyclin dependent kinase 5)
- hgfa (hepatocyte growth factor a)
- nr4a2b (nuclear receptor subfamily 4, group A, member 2b)
- wdr73 (WD repeat domain 73)
- olig2 (oligodendrocyte lineage transcription factor 2)
- hgfb (hepatocyte growth factor b)
- htt (huntingtin)
- gata2a (GATA binding protein 2a)
- cox5ab (cytochrome c oxidase subunit 5Ab)
- atxn7 (ataxin 7)
- sfpq (splicing factor proline/glutamine-rich)
- dkk1b (dickkopf WNT signaling pathway inhibitor 1b)
- otpa (orthopedia homeobox a)
- atg4da (autophagy related 4D, cysteine peptidase a)
- drd4a (dopamine receptor D4a)
- ewsr1b (EWS RNA-binding protein 1b)
- zc4h2 (zinc finger, C4H2 domain containing)
- jag2b (jagged canonical Notch ligand 2b)
- klf8 (KLF transcription factor 8)
- lhx1a (LIM homeobox 1a)
- th (tyrosine hydroxylase)
- igf1rb (insulin like growth factor 1b receptor)
- notch3 (notch receptor 3)
- draxina (dorsal inhibitory axon guidance protein a)
- supt5h (SPT5 homolog, DSIF elongation factor subunit)
- zgc:110006 (zgc:110006)
- cox5aa (cytochrome c oxidase subunit 5Aa)
- igf1ra (insulin like growth factor 1a receptor)
- insm1a (INSM transcriptional repressor 1a)
- nrg1 (neuregulin 1)
- fezf2 (FEZ family zinc finger 2)
- disc1 (DISC1 scaffold protein)
- irx1a (iroquois homeobox 1a)
- nkx6
- nr4a2a (nuclear receptor subfamily 4, group A, member 2a)
- notch1a (notch receptor 1a)
- gata3 (GATA binding protein 3)
- clp1 (cleavage factor polyribonucleotide kinase subunit 1)
- med12 (mediator complex subunit 12)
- dll4 (delta like canonical Notch ligand 4)
